# EPHA1

Organism: Homo sapiens
Source: Harmonizome dataset Kinase Library Tyrosine Kinome Atlas
Set type: kinase
Association: substrate-kinase associations from high-thorughput and low-thoroughput phosphoproteomics data
Measurement: protein expression by mass spectrometry

EPH receptor A1. This gene belongs to the ephrin receptor subfamily of the protein-tyrosine kinase family. EPH and EPH-related receptors have been implicated in mediating developmental events, particularly in the nervous system. Receptors in the EPH subfamily typically have a single kinase domain and an extracellular region containing a Cys-rich domain and 2 fibronectin type III repeats. The ephrin receptors are divided into 2 groups based on the similarity of their extracellular domain sequences and their affinities for binding ephrin-A and ephrin-B ligands. This gene is expressed in some human cancer cell lines and has been implicated in carcinogenesis. [provided by RefSeq, Jul 2008] (NCBI Entrez Gene Database, 2041)

Genes (100):
- LSM14B (LSM family member 14B)
- SLC39A3 (solute carrier family 39 member 3)
- PTPRB (protein tyrosine phosphatase receptor type B)
- KLC3 (kinesin light chain 3)
- RPS10 (ribosomal protein S10)
- RPS10-NUDT3 (RPS10-NUDT3 readthrough)
- PHLDB3 (pleckstrin homology like domain family B member 3)
- PPBP (pro-platelet basic protein)
- FHIT (fragile histidine triad diadenosine triphosphatase)
- UMPS (uridine monophosphate synthetase)
- WWP2 (WW domain containing E3 ubiquitin protein ligase 2)
- AFG2B (AAA ATPase AFG2B)
- RABGAP1L (RAB GTPase activating protein 1 like)
- CEACAM3 (CEA cell adhesion molecule 3)
- SRCIN1 (SRC kinase signaling inhibitor 1)
- GTF2E1 (general transcription factor IIE subunit 1)
- FKBP6 (FKBP prolyl isomerase family member 6 (inactive))
- DOK3 (docking protein 3)
- STING1 (stimulator of interferon response cGAMP interactor 1)
- LY6G6F (lymphocyte antigen 6 family member G6F)
- SIPA1L1 (signal induced proliferation associated 1 like 1)
- UBE2E1 (ubiquitin conjugating enzyme E2 E1)
- UBE2E3 (ubiquitin conjugating enzyme E2 E3)
- UBE2E2 (ubiquitin conjugating enzyme E2 E2)
- TWF1 (twinfilin actin binding protein 1)
- MYO1G (myosin IG)
- R3HCC1L (R3H domain and coiled-coil containing 1 like)
- PTPRH (protein tyrosine phosphatase receptor type H)
- FBXO9 (F-box protein 9)
- FHOD1 (formin homology 2 domain containing 1)
- CNOT9 (CCR4-NOT transcription complex subunit 9)
- KCNN1 (potassium calcium-activated channel subfamily N member 1)
- MUC16 (mucin 16, cell surface associated)
- ELP3 (elongator acetyltransferase complex subunit 3)
- FAF2 (Fas associated factor family member 2)
- PRPS1 (phosphoribosyl pyrophosphate synthetase 1)
- TERB1 (telomere repeat binding bouquet formation protein 1)
- FPR2 (formyl peptide receptor 2)
- PPP1R11 (protein phosphatase 1 regulatory inhibitor subunit 11)
- GATAD2B (GATA zinc finger domain containing 2B)
- DAPP1 (dual adaptor of phosphotyrosine and 3-phosphoinositides 1)
- KMT5A (lysine methyltransferase 5A)
- RABL6 (RAB, member RAS oncogene family like 6)
- RFTN1 (raftlin, lipid raft linker 1)
- KATNB1 (katanin regulatory subunit B1)
- MS4A2 (membrane spanning 4-domains A2)
- PSME3IP1 (proteasome activator subunit 3 interacting protein 1)
- CHD2 (chromodomain helicase DNA binding protein 2)
- VPS28 (VPS28 subunit of ESCRT-I)
- EMG1 (EMG1 N1-specific pseudouridine methyltransferase)
- TCF25 (TCF25 ribosome quality control complex subunit)
- GTF2F2 (general transcription factor IIF subunit 2)
- SYNCRIP (synaptotagmin binding cytoplasmic RNA interacting protein)
- CSNK2A2 (casein kinase 2 alpha 2)
- STARD13 (StAR related lipid transfer domain containing 13)
- ZCCHC3 (zinc finger CCHC-type containing 3)
- LILRB1 (leukocyte immunoglobulin like receptor B1)
- RAB2B (RAB2B, member RAS oncogene family)
- CMPK1 (cytidine/uridine monophosphate kinase 1)
- COG3 (component of oligomeric golgi complex 3)
- FCHO1 (FCH and mu domain containing endocytic adaptor 1)
- ARRDC3 (arrestin domain containing 3)
- ACOX1 (acyl-CoA oxidase 1)
- ENO2 (enolase 2)
- GCHFR (GTP cyclohydrolase I feedback regulator)
- CMKLR1 (chemerin chemokine-like receptor 1)
- ARHGEF15 (Rho guanine nucleotide exchange factor 15)
- PRPS2 (phosphoribosyl pyrophosphate synthetase 2)
- PWP2 (PWP2 small subunit processome component)
- CYP19A1 (cytochrome P450 family 19 subfamily A member 1)
- TRIM25 (tripartite motif containing 25)
- SPECC1 (sperm antigen with calponin homology and coiled-coil domains 1)
- NECTIN3 (nectin cell adhesion molecule 3)
- RGS10 (regulator of G protein signaling 10)
- ASPM (assembly factor for spindle microtubules)
- FKBP5 (FKBP prolyl isomerase 5)
- EGR1 (early growth response 1)
- PCYOX1 (prenylcysteine oxidase 1)
- CAPN2 (calpain 2)
- CEP89 (centrosomal protein 89)
- DPH6 (diphthamine biosynthesis 6)
- RPL10A (ribosomal protein L10a)
- ZC3HAV1L (ZC3HAV1 like)
- FOXM1 (forkhead box M1)
- RFC2 (replication factor C subunit 2)
- ARAP3 (ArfGAP with RhoGAP domain, ankyrin repeat and PH domain 3)
- CD300LB (CD300 molecule like family member b)
- THRB (thyroid hormone receptor beta)
- RASGRP4 (RAS guanyl releasing protein 4)
- PADI2 (peptidyl arginine deiminase 2)
- PHKB (phosphorylase kinase regulatory subunit beta)
- MND1 (meiotic nuclear divisions 1)
- BDKRB2 (bradykinin receptor B2)
- CORO1A (coronin 1A)
- LANCL1 (LanC like glutathione S-transferase 1)
- RALGPS2 (Ral GEF with PH domain and SH3 binding motif 2)
- CENPE (centromere protein E)
- NDUFB5 (NADH:ubiquinone oxidoreductase subunit B5)
- NOX5 (NADPH oxidase 5)
- NAP1L1 (nucleosome assembly protein 1 like 1)
